TUSAMITAMAB RAVTANSINE
Homo sapiens, DGIdb

Targets (16):
- TUBB (tubulin beta class I): inhibitor; ChEMBL
- TUBA3E (tubulin alpha 3e): inhibitor; ChEMBL
- TUBB2B (tubulin beta 2B class IIb): inhibitor; ChEMBL
- TUBB3 (tubulin beta 3 class III): inhibitor; ChEMBL
- TUBA1A (tubulin alpha 1a): inhibitor; ChEMBL
- TUBB4A (tubulin beta 4A class IVa): inhibitor; ChEMBL
- TUBB6 (tubulin beta 6 class V): inhibitor; ChEMBL
- TUBA1C (tubulin alpha 1c): inhibitor; ChEMBL
- TUBB2A (tubulin beta 2A class IIa): inhibitor; ChEMBL
- TUBA3C (tubulin alpha 3c): inhibitor; ChEMBL
- TUBB1 (tubulin beta 1 class VI): inhibitor; ChEMBL
- TUBB4B (tubulin beta 4B class IVb): inhibitor; ChEMBL
- TUBB8 (tubulin beta 8 class VIII): inhibitor; ChEMBL
- TUBA1B (tubulin alpha 1b): inhibitor; ChEMBL
- CEACAM5 (CEA cell adhesion molecule 5): binder; ChEMBL, TTD
- TUBA4A (tubulin alpha 4a): inhibitor; ChEMBL
